Organism: Rattus norvegicus
Source: Rat Genome Database disease ontology annotations
Evidence codes: IEP expression pattern; ISO sequence orthology

Genes annotated directly (4):
- Ercc2 (ERCC excision repair 2, TFIIH core complex helicase subunit): ISO PMID:24284041
- Abcb1a (ATP binding cassette subfamily B member 1A): susceptibility, ISO PMID:16330681
- Acvr2b (activin A receptor type 2B): treatment, ISO PMID:30765322
- Capn2 (calpain 2): treatment, IEP PMID:25634181

Disease: Anthracycline-induced Cardiotoxicity
Cardiomyopathy in cancer patients caused by the use of the drug anthracyline.
Identifier: DOID:9007659
Synonyms: anthracycline-induced cardiomyopathy
Parent terms: is a Cardiotoxicity
